microRNA set: TDG
Species: Homo sapiens
Database: miEAA, NPInter mature

microRNAs (2):
- hsa-miR-125a-3p
- hsa-miR-125b-5p
